Organism: Homo sapiens
Source: SignatureDB (Staudt laboratory)

Genes (80):
- AP3D1
- ARMC5
- ATG12
- ATP2A3
- BIRC2
- BRAP
- BRD2
- ATRAID
- TASOR
- C6orf62
- INTS15
- CAB39
- CAMK1D
- CCDC120
- CCNDBP1
- CEP350
- CHPF2
- CYP20A1
- DDX46
- DDX5
- DUSP23
- DYRK1A
- EDF1
- EHBP1L1
- EIF5
- EP300
- EPC2
- EXOC3
- WASHC2A
- WASHC2C
- CCNQ
- FASTK
- FBXL3
- FOLR1
- GMEB1
- GTF3A
- HEATR1
- HNRNPAB
- HNRNPK
- MARF1
- KLHL21
- PPP1R21
- MAPRE2
- MAT2B
- MED29
- MGA
- MYCBP2
- NFKBIZ
- OSBPL8
- PJA2
- POGLUT1
- PPP1R12C
- PPP3CB
- RBM22
- RBM4
- RBM8A
- RCSD1
- SCAF11
- SERINC1
- SLC10A3
- SLC39A13
- SLTM
- SNX17
- SNX6
- SSU72
- KMT5B
- TAOK1
- TAOK3
- TAX1BP1
- TCF12
- TET2
- TNK2
- TRAPPC8
- UBR2
- UFM1
- UTP23
- VPS37B
- WAPL
- WDR26
- YY1AP1

Gene list: QUIESCENCE HEME CLUSTER2
